Organism: Homo sapiens
Source: ChEA3 tissue library, liver
Content: genes co-expressed with the factor in samples of this tissue

Co-expressed genes (300):
SLX4, ZNF385C, CCDC180, RP11-308D16.2, CROCCP3, PLCG1, RPL23AP6, SETD4, CHD6, RP11-746P2.3, TEKT2, SCAND2P, PLD2, AC090954.5, AF003529.2, AC007875.2, MEX3A, RP11-160N1.11, AC125238.3, RP11-59O2.1, RP1-52J10.9, RP11-726G1.1, RP3-437C15.1, RP11-639F1.2, PABPC1L,
SAPCD1, OPRD1, RP1-203P18.1, MYCN, HMGN2P15, TSGA10IP, ZNF286B, RP11-96L14.8, MSH5, ALDH7A1P4, SLC16A6P1, AC138028.1, WTIP, LHX1, TARBP1, HNRNPA3P3, RP11-496H1.1, CYP4F33P, DCDC2C, U82670.9, ZNF785, CHRND, LA16C-360H6.2, C20orf96, NCK2,
VTI1BP3, AP000347.2, OR6B1, XXBAC-B562F10.12, RP11-397A15.4, STK36, CACNB4, CH17-39B16.2, SAMD7, RP5-1068H6.1, NBPF3, KCNJ10, AC097533.1, LRRC37A9P, ZNF487, RP11-599J14.2, TEX44, KHDC4, RPL6P5, CFAP92, RAB28P5, RP11-392E22.9, CPA5, GLUD2, RP11-374M1.9,
RP11-6L6.2, ZNF774, RP1-159A19.3, ZNF43, TRPM5, USP10, SLC12A5, MSH5-SAPCD1, MRPL40P1, OR13Z2P, FATE1, UPK1A, HSPB1P1, MTND1P28, TRIB2, RANP4, UBE3B, TPTEP1, RHOBTB1, GSE1, FAR2P2, DISC1, TBC1D3B, HSFX1, RP11-569G9.7,
CTC-512J14.1, FER1L5, ARID1A, RP5-1063M23.3, XKR5, MESTP4, AGAP10P, TIAM2, WDR6, RAB40A, ZNF154, ZNF571, MDC1, KRT74, LCE3A, AC079781.7, CCDC181, POLR1HASP, CHRNB2, RPL39P3, RP4-665N4.4, RP11-632K20.2, CCDC148, AC005682.6, RP11-153M7.3,
NUTM2D, AF011889.5, STXBP4, RP13-726E6.2, KRTAP10-2, SRPK3, ARHGAP40, ZNF765, NPPA, CCDC200, SALL2, JRK, RHBG, EFCAB8, XXBAC-BPG32J3.20, METTL22, PNMA3, RP11-551L14.8, BCRP2, TSPEAR, SGSM2, KIAA1614, SCG3, SLC24A3, AL109927.1,
AMMECR1L, TECPR2, C14orf93, ZNF549, Z97634.3, RILPL1, RP13-512J5.1, RCAN3, ARHGAP11B, ABCD1P2, ING5, KASH5, AGAP4, BCLAF3, ZBTB12, LRRC37B, RP11-274B21.2, TPM3P9, RP11-90D4.4, VN1R91P, BBOF1, RP11-392E22.5, TMEM132B, RP11-10O17.1, IGLVIVOR22-1,
ZNF519, PELP1, POM121L6P, RP13-685P2.7, CLEC18A, ATF7, RP11-49C9.2, CFAP410, TAF1, UGGT1, ZNF431, TRIM17, PRDM5, ZSCAN2, RP11-1023L17.1, USP49, TBC1D29P, AC008132.13, DIS3L2, RP3-449O17.1, RP11-58E21.1, PLSCR5, HINFP, CSPG4P12, RPL35AP,
ENPP7P10, SYNGAP1, KLRA1P, RP11-680E19.1, ANKMY1, TMEM44, CLCN6, PBX2, TEX9, NUTM2G, ZC3H12B, ADAM22, ZFHX2, SYT15, KIAA2012, LASP1NB, MINK1, CFAP107, DLG3, TIA1, DGKD, SHISAL2A, RP11-687F6.4, IQCH, RP1-283E3.4,
AC005154.7, HSDL1, ASXL3, TMC3, C1QTNF9, RP11-281O15.7, SRRM2, AC016700.6, ZNF608, PABIR2, CLHC1, C2orf92, ZMYM3, SAGE2P, RPS7, NEURL4, RPS4XP11, RPS3AP1, BICD1, ZNF611, COL19A1, SETMAR, RP11-252A24.2, UBE2L4, GUSBP2,
TMEM185A, INTS3, AGAP7P, RBM5, VANGL2, KCNIP2, AGAP6, SLC2A11, AL590762.7, WDR27, CHFR, CSPG4P10, IGFBPL1, SLC22A20P, RP11-291L22.9, R3HDML, CYCSP51, RRP7BP, SMPD4, MKNK1, MYLK4, RP11-365D9.1, ZNF813, FAM187B2P, ARHGEF11,
PCGF3, RP1-274L7.4, FAM227A, ERV3-1, DNM1P46, PARGP1, RP11-583F2.6, DCAF12L2, ATP6V1G1P3, SYT16, RP11-113C12.4, ZNF525, BCAS4, RSL24D1P3, RP11-551L14.4, ZNF555, ZNF718, NBEA, RPL27AP, PHYHIPL, TAOK1, GPN2, PROSER3, ATCAY, ZNF793

Transcription factor: L3MBTL1 (L3MBTL histone methyl-lysine binding protein 1)
